negative regulation of bone remodeling
Homo sapiens, Harmonizome dataset GO Biological Process Annotations

Any process that stops, prevents, or reduces the frequency, rate or extent of bone remodeling. (Gene Ontology, GO_0046851)

Link: http://amigo.geneontology.org/amigo/term/GO:0046851
Set type: biological process
Association: gene-biological process associations from curated gene annotations
Measurement: association by literature curation

Genes (10):
- IAPP (islet amyloid polypeptide)
- SFRP1 (secreted frizzled related protein 1)
- GREM1 (gremlin 1, DAN family BMP antagonist)
- CALCA (calcitonin related polypeptide alpha)
- CARTPT (CART prepropeptide)
- CD38 (CD38 molecule)
- TNFRSF11B (TNF receptor superfamily member 11b)
- CSK (C-terminal Src kinase)
- TNFAIP3 (TNF alpha induced protein 3)
- P2RX7 (purinergic receptor P2X 7)
